GO term: Delta14-sterol reductase activity
Species: Mus musculus
Database: Gene Ontology annotations
Description: Catalysis of the reaction: NADP+ + 4,4-dimethyl-5-alpha-cholesta-8,24-dien-3-beta-ol = NADPH + H+ + 4,4-dimethyl-5-alpha-cholesta-8,14,24-trien-3-beta-ol.
Identifier: GO:0050613
Synonyms: C-14 sterol reductase activity; D14-sterol reductase activity; sterol C-14 reductase activity
Parent terms: is a oxidoreductase activity, acting on the CH-CH group of donors, NAD or NADP as acceptor
Aspect: molecular function
Evidence codes: IBA biological aspect of ancestor; IEA electronic annotation; IGI genetic interaction; IMP mutant phenotype; ISO sequence orthology; ISS sequence or structural similarity

Genes annotated directly (2):
- Lbr (lamin B receptor): enables, IMP PMID:18785926; IMP (part of zymosterol biosynthetic process) PMID:18785926; IMP PMID:22140257; IEA; 3 more
- Tm7sf2 (transmembrane 7 superfamily member 2): enables, IGI with Lbr (part of cholesterol biosynthetic process) PMID:17403717; IMP PMID:18785926; IMP (occurs in endoplasmic reticulum membrane) PMID:18785926; IEA; 3 more
